BARHL1 (BarH like homeobox 1)
Homo sapiens, ChEA3 tissue library, osteoblast

Content: genes co-expressed with the factor in samples of this tissue

Co-expressed genes (300):
AC008155.2, ADAMTSL2, CTC-326K19.6, ZNF402P, SULT1E1, AC007560.1, IGLV1-50, RPL21P123, CHI3L1, PTGFR, FKBP1AP2, RP11-107K17.2, RP11-323I15.3, FMO2, RP11-487I5.4, AC011406.2, AGGF1P10, RP11-278I4.1, FOXO1, RP3-521E19.3, OR52I2, RP11-160N1.8, AC002553.4, CCDC192, GALNTL5,
RP11-758I14.2, AKR1C3, RP11-1174L13.2, RP11-925D8.1, RP11-113K21.1, OR10AB1P, ANGPT1, RP11-40C6.2, PRAC1, OR5K1, EEF1A1P32, RP11-666O2.5, ROR2, TUBB8P1, AP1B1P2, RP11-136H13.2, RP11-185H22.1, RP11-811I15.1, RPL31P1, TRBJ2-7, MMP7, RP11-231I13.2, OR4A48P, IKZF2, FKBP4P1,
RP11-368J22.2, RPL31P2, RP11-557J10.3, AC226119.4, ANGPTL7, SYNPR, CNTN5, MTND4LP16, MTND5P32, MCTP2, EFNA5, RP11-810P12.1, TAS2R2, EXTL2P1, RP11-430A19.2, VSNL1, CSRNP3, AC098614.3, PIEZO1P1, CYP4F27P, RP11-535I24.2, RP4-609E1.2, NCBP2L, SCARA5, TMEM196,
KRT223P, CIDEC, OR7E87P, HAND2, FMO1, SSTR5, CADM3, ACKR1, RP11-94P14.1, RP11-178L8.1, TSHR, REPS2, EFEMP1, TTC21B, ALDH1A2, APOBEC2, AC004854.5, CPM, ACSL1, LRRTM3, RARRES2P2, HOXA13, RP11-510I6.3, SLC2A3P2, MORF4L1P5,
RP11-475C16.1, RP11-338C15.2, RXFP2, AGTR1, DSC2, CYP2T1P, RP11-320J16.1, PDGFD, RP11-18M17.1, MAOB, HINT1P1, PPP1R1C, MGAT4D, RP11-350D17.3, CDH20, SLC44A1, UGT2A2, CTXN3, MMP13, CHRDL2, NEBL, RP11-259F16.3, KIZ, TIMP4, TAFA2,
AC006335.2, RP11-529I21.2, RP11-810D13.1, RP11-136F16.2, SLCO6A1, RP11-337C18.4, RP11-74D7.1, METTL21C, SLPI, FZD1, CCT5P1, RP11-325E5.4, CCL19, CKS1BP5, RP3-514P16.1, APOC4-APOC2, RPS3AP3, MS4A5, TENT5B, DSC3, GPHRA, AC073464.7, MAPK14, RP11-514O12.4, PTPRD,
SCUBE2, THBS4, CYP4F62P, PTGER2, RNASET2, HOXD1, FOXO3, CTC-512J14.5, ADRA2A, PTX3, CNNM2, CBR4, RP5-1106E3.1, RP4-791C19.1, IL13RA1, URB1, MME, RP3-461F17.1, NBPF25P, CTD-2262B20.1, APELA, STEAP4, RPL23AP90, CDK14, FAM20A,
ADRA2C, MAFB, PDZD2, TOMM20P4, OR10A5, SLC16A12, PARP1P2, RPL4P6, RP11-12M9.3, MYCBP2, CLEC3B, CORIN, SNRPCP1, ZNF436, CCL13, RP11-241I20.4, MRPS21P3, NEFL, CDKN1C, ABCB11, GCLC, HS3ST4, FAM231B, TBC1D16, NR2F1,
RP11-98L12.2, PDGFRL, SERPINF1, GPR141, RP11-293D9.2, AC008280.1, RP11-153M7.1, FRG1JP, BUD13P1, GCSHP4, SPTLC1P4, RPS15P9, TLR4, PHKG1, FKBP5, RP3-435K13.1, RPL7AP26, ABCA6, RP11-119H12.1, MAP2K6, RIN2, RP11-540D14.8, CTDSPL, EEF2K, GUSBP4,
ARHGAP6, RP11-566F5.1, JCHAIN, SNED1, SNX18P27, CCDC170, RP13-539F13.2, RP11-1H15.1, RP11-1415C14.4, AC130709.1, CTD-3107M8.2, LAMA2, ATP4B, RP11-483K5.2, AKR1C2, ZNF75BP, KLRC4-KLRK1, KB-1125A3.13, CTC-250P20.1, FABP4, PCDH18, RP11-927P21.7, C11orf21, RP11-568G11.4, RP11-100G15.12,
EIF1AXP2, NDUFA8P1, RBM46, DYDC2, RP11-648L3.1, RP11-1134I14.2, RP11-56H7.2, RPL21P33, SESN1, PDGFRA, AC006028.11, RPL31P58, AC007562.1, TMEM64, RPL4P5, GPM6B, C11orf86, RP1-145M24.1, RAB5CP1, RP11-102M11.1, RP11-139K1.2, RWDD4P1, RP11-73M18.11, GPR88, PCBP3,
FEZ2, AC005822.1, ARHGAP23P1, PSMC1P4, ZBTB1, RP11-295P22.4, PDXDC2P, MTND1P32, KDR, C2CD4A, RP11-85D18.1, HMGN2P6, CCND3P1, CCNJP2, ECPAS, AC068044.1, OSMR, AKAP13, EXOC5P1, C4B, GJA4, RP11-629O1.3, HNRNPA1P30, EBF2, SMIM11P1
